Disease: platelet-type bleeding disorder 15
Species: Xenopus laevis
Database: Alliance of Genome Resources disease annotations
Description: A blood platelet disease characterized by autosomal dominant inheritance of macrothrombocytopenia with little or no bleeding tendency and normal in vitro platelet function that has material basis in heterozygous mutation in the ACTN1 gene on chromosome 14q.
Identifier: DOID:0111053
Synonyms: BDPLT15; Bleeding disorder platelet type macrothrombocytopenia; MACROTHROMBOCYTOPENIA, AUTOSOMAL DOMINANT, ACTN1-RELATED
Parent terms: is a autosomal dominant disease; is a thrombocytopenia; is a blood platelet disease; is a Inherited Blood Coagulation Disease; is a Hemorrhage
Evidence codes: IEA electronic annotation

Associated genes (2):
- actn1.L (actinin alpha 1 L homeolog): implicated via orthology, IEA based on ACTN1 (Hsa)
- actn1.S (actinin alpha 1 S homeolog): implicated via orthology, IEA based on ACTN1 (Hsa)
